Organism: Mus musculus (genes given as human orthologs)
Source: Harmonizome dataset MPO Gene-Phenotype Associations
Set type: phenotype
Association: gene-phenotype associations from phenotyping studies of knockout mice
Measurement: association by various assays depending on phenotype

Genes (8):
- BCL11A (BCL11 transcription factor A)
- POLL (DNA polymerase lambda)
- DCLRE1C (DNA cross-link repair 1C)
- RAG1 (recombination activating 1)
- PRKDC (protein kinase, DNA-activated, catalytic subunit)
- POLB (DNA polymerase beta)
- PAX5 (paired box 5)
- TCF3 (transcription factor 3)

Gene set: abnormal immunoglobulin heavy chain v(d)j recombination
any anomaly in the process by which V, D, and J gene segments of the immunoglobulin heavy chain are recombined (Mammalian Phenotype Ontology, MP_0008760)
Link: http://www.informatics.jax.org/searches/Phat.cgi?id=MP:0008760
